Transcription factor: ZFP82 (ZFP82 zinc finger protein)
Species: Homo sapiens
Database: ChEA3 tissue library, muscle
Content: genes co-expressed with the factor in samples of this tissue

Co-expressed genes (300):
ALG11, ZNF426, KRABD5, EFCAB11, CCDC90B, TMEM68, CNOT2, ZNF829, RPL23AP82, MAP3K13, ZNF665, NME7, EIF4E, TYW5, ZNF382, USP8, PPIP5K2, ZNF430, CCDC171, DZANK1, ZNF347, ZNF626, MPLKIP, LRRC57, ZNF660,
CEP89, MACC1, EFHC1, ZNF677, ZNF101, ZNF562, ZNF8, ZNF766, ZNF675, KCNMB3, SLC13A5, ZBTB8A, GOSR1, ZNF583, TBC1D32, POFUT3, ZNF585A, ZNF200, RPGRIP1L, SFT2D2, TSPAN10, ZNF826P, ZNF470, CRYBB2P1, ZFP14,
MMS22L, TRAPPC2, BCAS4, TRNT1, PUS7L, ODF2L, SLC25A53, FAM227A, KIN, WHAMMP3, DDX18, NAPG, ZNF788P, SPEF2, ZNF480, ZNF225, C2orf81, ZNF37A, LYRM4, ZNG1F, A1BG, KCNJ15, MTRFR, ZNF765, ZKSCAN3,
SLC27A5, ZBTB8B, FAM221A, ZNF486, FER, RAD51D, KHDC1, HELB, ZNF26, PGBD2, INIP, DNTTIP2, RP11-111M22.2, KIF6, ZNF493, GYG2P1, CCL28, TCAF2, INTU, LCLAT1, ZNF850, CA5B, CCDC30, ZNF780A, LTO1,
CCDC122, CDKL5, ZNF506, TCTN1, NAALADL2, ADH4, GRM7, LLPH, DNAH7, MTAP, RNFT2, SLFN12L, TEX9, ZNF667, FAM151B, IRAK1BP1, PAAF1, CCDC148, SLC4A8, CACNA1A, DDHD1, NPFFR1, NOPCHAP1, CA5A, STK3,
THUMPD1, DNAL1, CLN5, DISP2, ZNF557, ZNF793, ALPK1, ZDHHC15, ZNF585B, TRPM3, SSTR2, WDR31, SRD5A1, CCDC144A, CFAP221, SLC38A6, MOSPD2, CEP126, CEP43, TSLIG3C, FAM228B, ASB3, FSIP2, P2RX4, RPAP2,
MRPS17P1, NOX5, ZNF713, SCD5, BBIP1, OR7D2, ZNF813, IQCF3, SHC4, NIBAN3, RILPL2, RP5-1000K24.2, XRCC2, PCDHA4, PTPN2, SLC19A4P, ZNF37BP, EFCAB6, PDE6A, KLRD1, FCRL2, PARP11, CFL1P1, CSTPP1, RP11-749H20.3,
CFAP69, PPP5D1P, C8orf34, TBCK, SACK1F, SLC35D4, ZNG1A, ADGRF1, ITK, ACBD7, KIAA1328, ZNF527, SPATA6L, MARVELD3, PCDH11X, LINC02898, SLC35E3, RPLP0P2, RP11-307A17.2, ADAMTSL3, ZNG1C, KIR3DX1, UGT1A1, DNAH6, ZNF321P,
METTL6, HINFP, CCDC169, PLPP2, ACSM2A, FRK, CHST6, HYDIN, ORC4, KCNV1, EYS, ZNF490, ZNF674, RP11-44F14.1, ZNF224, UNC80, USP33, AC073065.3, WTIP, TMEM45A, ANKRD36BP2, ZNF611, RP11-74M13.4, CLEC2D, WDPCP,
EFCAB3, CTB-134H23.3, GPALPP1, TMEM212, SCGB3A2, DNAAF1, ZNF396, ANXA13, ATP9B, SPINK9, HTN3, MIPOL1, MAB21L3, AL023806.1, GALR1, SULT1B1, KYNU, STXBP4, SMAD2, MTCO1P25, EPPIN, ZNF431, PACRGL, SPIRE2, LUZP2,
RSPRY1, BLOC1S6, CYP3A5, FOXL2NB, AC008072.1, HSD17B2, ZNF519, XKR4, METTL8, TBC1D8B, DELEC1, GOLGA6L22, ZNF85, RASEF, CCDC125, C12orf76, FAM241A, ZNF471, CTD-2542C24.2, ASTN2, MYT1L, POTEC, RP11-455G16.1, ATXN3, TPK1,
KPNA5, RP11-153M7.3, POTEI, CCDC144BP, PCDH11Y, PRR3, SLCO1A2, C4orf17, MGAT4C, PXYLP1, SLC22A11, GABRG3, RP11-536C10.3, POC1B, IYD, HLA-DQA1, ZNF483, GSG1, NANOGP1, HTN1, ZNF439, MOBP, RP11-47I22.4, PEAK1, RP11-124L9.2
